Organism: Homo sapiens
Source: Harmonizome dataset Guide to Pharmacology Chemical Ligands of Receptors
Set type: ligand (chemical)
Association: receptor-ligand (chemical) associations by expert curation
Measurement: association by literature curation

Genes (8):
- HTR1B (5-hydroxytryptamine receptor 1B)
- HTR1A (5-hydroxytryptamine receptor 1A)
- HTR6 (5-hydroxytryptamine receptor 6)
- HTR1F (5-hydroxytryptamine receptor 1F)
- HTR1E (5-hydroxytryptamine receptor 1E)
- HTR7 (5-hydroxytryptamine receptor 7)
- HTR1D (5-hydroxytryptamine receptor 1D)
- HTR5A (5-hydroxytryptamine receptor 5A)

Gene list: sumatriptan
A sulfonamide that consists of N,N-dimethyltryptamine bearing an additional (N-methylsulfamoyl)methyl substituent at position 5. Selective agonist for a vascular 5-HT1 receptor subtype (probably a member of the 5-HT1D family). (Chemical Entities of Biological Interest Ontology, CHEBI_10650)
Link: http://www.guidetopharmacology.org/GRAC/LigandDisplayForward?ligandId=54
